Organism: Drosophila melanogaster
Source: Gene Ontology annotations
Aspect: biological process
Evidence codes: IGI genetic interaction; IMP mutant phenotype; ISS sequence or structural similarity

Genes annotated directly (3):
- NSD (Nuclear receptor binding SET domain protein): involved in, ISS
- ovo (ovo): involved in, IGI with Sxl PMID:2116356; IMP PMID:2116356
- stil (stand still): involved in, IMP PMID:10101125

Further genes annotated to more specific terms (13):
CG10887, otu, Phf7, hop, snf, CG15930, Sxl, fl(2)d, CG12674, Stat92E, CG9899, CG14545, CG17202

GO term: germ-line sex determination
The determination of sex and sexual phenotype in an organism's germ line.
Identifier: GO:0018992
Parent terms: is a sex determination; part of multicellular organism development
Child terms with annotated genes: primary sex determination, germ-line (13); female germ-line sex determination (6); male germ-line sex determination (7)
